Organism: Mus musculus
Source: miEAA, miRTarBase mature

microRNAs (9):
mmu-miR-15a-5p mmu-miR-1896 mmu-miR-3064-5p mmu-miR-3085-3p mmu-miR-30e-5p mmu-miR-3113-5p mmu-miR-34b-5p mmu-miR-425-5p mmu-miR-9-5p

microRNA set: 4930402H24Rik
